Lobophytum crassum: curated Gene Ontology annotations
Source: UniProt-GOA
Evidence codes: EXP inferred from experiment

carbonate dehydratase activity (molecular function, GO:0004089)
- P84537 (Carbonic anhydrase): enables, EXP PMID:16670968
